Set: Vorinostat TTD 00011826
Species: Homo sapiens
Database: Enrichr library DSigDB
Set type: genes related to a drug: targets, kinase assay hits, perturbation signatures and literature links
Resource: http://tanlab.ucdenver.edu/DSigDB/DSigDBv1.0/

Genes (18):
ACE, CFTR, ESR1, GMNN, HDAC1, HDAC2, HDAC3, HDAC4, HDAC6, HDAC7, MDM2, MDM4, MITF, NFE2L2, NR0B1, NR3C1, PAX8, TDP1
